Structure: muscularis mucosa of dorsal pelvic urethra of female
Species: Mus musculus
Database: Alliance of Genome Resources curated wild-type expression
Description: The muscularis mucosa of dorsal pelvic urethra of female (TS:25-TS:28) is a thin, discontinuous layer comprised of wisps of smooth muscle, located between the lamina propria and the submucosa. Expresses markers of smooth muscle including ACTA2-protein and smooth muscle alpha actin (Acta2), desmin and actin.
Identifier: EMAPA:32295
Parent terms: part of mesenchymal layer of dorsal pelvic urethra of female; part of muscularis mucosa of pelvic urethra of female
Aspect: anatomical structure

Genes expressed here (28):
- Acta2 (actin alpha 2, smooth muscle, aorta): (TS25, RNA in situ); (TS25, RNA in situ) PMID:21905163
- Actg2 (actin, gamma 2, smooth muscle, enteric): (TS25, RNA in situ) PMID:21905163; (TS25, RNA in situ)
- Axin2 (axin 2): (TS25, RNA in situ)
- Dnmt1 (DNA methyltransferase 1): (TS26, RNA in situ)
- Dnmt3a (DNA methyltransferase 3A): (TS25, RNA in situ) PMID:21905163; (TS25, RNA in situ)
- Eaf2 (ELL associated factor 2): (TS25, RNA in situ) PMID:21905163; (TS25, RNA in situ)
- Ets1 (Ets proto-oncogene 1, transcription factor): (TS25, RNA in situ)
- Fzd7 (frizzled class receptor 7): (TS25, RNA in situ)
- Itga4 (integrin alpha 4): (TS25, RNA in situ)
- Jag1 (jagged 1): (TS25, RNA in situ) PMID:21905163; (TS25, RNA in situ)
- Kdm1a (lysine (K)-specific demethylase 1A): (TS25, RNA in situ)
- Pdgfrb (platelet derived growth factor receptor, beta polypeptide): (TS25, RNA in situ) PMID:21905163; (TS25, RNA in situ)
- Pelo (pelota mRNA surveillance and ribosome rescue factor): (TS25, RNA in situ); (TS25, RNA in situ) PMID:21905163
- Ptk2 (PTK2 protein tyrosine kinase 2): (TS25, RNA in situ); (TS25, RNA in situ) PMID:21905163
- Rac1 (Rac family small GTPase 1): (TS25, RNA in situ); (TS25, RNA in situ) PMID:21905163
- Rgs5 (regulator of G-protein signaling 5): (TS25, RNA in situ) PMID:21905163; (TS25, RNA in situ)
- Ror1 (receptor tyrosine kinase-like orphan receptor 1): (TS25, RNA in situ); (TS25, RNA in situ) PMID:21905163
- Rspo2 (R-spondin 2): (TS25, RNA in situ)
- Rspo4 (R-spondin 4): (TS25, RNA in situ)
- Snai1 (snail family zinc finger 1): (TS25, RNA in situ)
- Snai2 (snail family zinc finger 2): (TS25, RNA in situ) PMID:21905163; (TS25, RNA in situ)
- Twist2 (twist basic helix-loop-helix transcription factor 2): (TS25, RNA in situ)
- Wnt2 (WNT family member 2): (TS25, RNA in situ)
- Wnt2b (wingless-type MMTV integration siteWNT): (TS25, RNA in situ)
- Wnt5a (WNT family member 5A): (TS25, RNA in situ)
- Wnt5b (WNT family member 5B): (TS25, RNA in situ)
- Wnt9a (WNT family member 9A): (TS25, RNA in situ)
- Zeb2 (zinc finger E-box binding homeobox 2): (TS25, RNA in situ)
